Organism: Homo sapiens
Source: miEAA, miRTarBase mature

microRNAs (2):
- hsa-miR-124-3p
- hsa-miR-378a-3p

microRNA set: ALDOB
